Organism: Saccharomyces cerevisiae S288C
Source: Saccharomyces Genome Database phenotype annotations

Genes whose perturbation gives this phenotype (7):
- COI1 (Coi1p): null, classical genetics, nonfermentable carbon source, routine respiration and maximal uncoupled respiration significantly impaired, based on reduced oxyge PMID:28794267
- DNM1 (dynamin-related GTPase DNM1): dominant negative, classical genetics, nonfermentable carbon source | elevated temperature (37°C), oxygen consumption rate 50% lower than wt PMID:27328748; null, classical genetics, nonfermentable carbon source | elevated temperature (37°C), oxygen consumption rate 50% lower than wt PMID:27328748; reduction of function, classical genetics, nonfermentable carbon source | elevated temperature (37°C), oxygen consumption rate is 30% lower than wt PMID:27328748
- IMI1: null, classical genetics, nonfermentable carbon source, similar results with ethanol and lactate PMID:26091838
- MYG1 (Myg1p): null, classical genetics, minimal media, dramatic reduction in respiratory capacity measured by oxygen consumption PMID:31081026
- PAM17 (Pam17p): null, classical genetics PMID:16107694
- SDH1 (succinate dehydrogenase flavoprotein subunit SDH1): reduction of function, classical genetics, oxygen consumption decreased to 11% of wild-type complement PMID:28724664; reduction of function, classical genetics, oxygen consumption decreased to 19% of wild-type complement PMID:28724664; reduction of function, classical genetics, oxygen consumption decreased to 27% of wild-type complement PMID:28724664; 10 more
- TIM17 (protein transporter TIM17): conditional, classical genetics PMID:15618217

Phenotype: respiratory metabolism: decreased (glycerol)
Parent terms: is a respiratory metabolism: decreased
